Gene set: PARKINSONS DISEASE
Species: Homo sapiens
Database: Enrichr library GWAS Catalog 2025
Set type: genes mapped to variants associated with a trait
Resource: https://www.ebi.ac.uk/gwas

Genes (184):
A1BG, ACMSD, ADAMTS20, ALAS1, ANK2, ANXA1, ARHGAP27, ASH1L, BAG3, BAP1, BARX1, BCKDK, BICD1, BIN3, BMP4, BORCS7, BST1, CA8, CACNA1B, CAMK2D, CARS2, CCDC62, CCDC82, CCNT2, CD38,
CERS6, CFAP20DC, CLEC19A, CNKSR3, CNNM2, COL13A1, COL5A2, COQ7, CRHR1, CTNND1, CTSB, CYP17A1, CYP1B1, DCUN1D1, DDRGK1, DGKQ, DLG2, DMRT2, DNAH1, DPH6, DYRK1A, ELOVL7, FAM171A1, FAM47E, FGF10,
FGF20, FNDC3B, FYN, GAK, GALC, GCH1, GPNMB, GPR65, GPRIN3, H2BC13, HASPIN, HIP1R, HLA-DQA1, HLA-DQB1, HLA-DRA, HLA-DRB1, HLA-DRB5, HSD17B1, HYCC1, IGSF11, IGSF9B, IL1R2, INO80C, INPP5F, ISM1,
ITGA8, ITIH3, ITIH4, ITPKB, KANSL1, KAT8, KLHL7, LAMP3, LDLRAD4, LRRC37A3, LRRK2, LSM7, MANEA, MAPT, MCCC1, MDGA2, MED12L, MICU3, MMRN1, MRPS30, MUC12, MYLK2, NAA11, NCKIPSD, NDUFAF2,
NGEF, NISCH, NSF, NUCKS1, NUP42, OGFOD2, OR9Q1, PAQR3, PARP9, PDE10A, PDLIM2, PHF7, PKP2, PLEKHM1, PLEKHN1, PM20D1, PRAG1, PRDM15, PRDM2, PRICKLE1, PRSS53, PTPDC1, RAB25, RAB29, RAI1,
REDIC1, RERE, RIT2, SATB1, SCARB2, SCN3A, SEMA5A, SETD1A, SFXN2, SH3GL2, SIPA1L2, SLC2A13, SLC39A8, SLC41A1, SLC45A3, SMARCA2, SNCA, SORBS3, SPPL2B, SPPL2C, SPTSSB, SREBF1, STAB1, STAP1, STBD1,
STH, STK39, STX1B, SV2C, SYT10, SYT11, SYT17, SYT4, TAS1R2, TBC1D5, TEKT4, TIAL1, TLR9, TMC3, TMEM163, TMEM175, TMEM229B, TOX3, TPM1, TRPM2, TSHZ2, UNC13B, USP25, VPS13C, WDR41,
WNT3, WNT9A, ZBED11, ZDHHC2, ZFP64, ZNF184, ZNF396, ZNF608, ZNF646
